Organism: Mus musculus
Source: MSigDB 2026.2.Mm, Mammalian Phenotype Ontology

Members (107):
Alkbh1, Arnt, Asb4, Aurkb, Birc5, Bmp5, Brca1, Cdk12, Cdkn1c, Cdx2, Cops2, Csde1, Csnk2b, Cul3, Cul7, Ddx3x, Denr, Dnm1l, Dnmt3l, Dpm1, Egfr, Egln1, Ehmt2, Elavl1, Elf5,
Enpp2, Eny2, Eomes, Epcam, Erf, Esrrb, Ets2, Exosc2, Fen1, Fgfr2, Fhip1a, Frs2, Fzr1, Gab1, Gab3, Gt(ROSA)26Sor, H13, Hand1, Hgf, Il11ra1, Itgb3, Itgb7, Kansl3, Kdm6a, Krt8,
Lamb1, Ldoc1, Lonp1, Mapk14, Mdfi, Mecr, Med1, Med23, Met, Mfn2, Mga, Mtor, Naa10, Ncoa6, Nodal, Nrbp1, Nubpl, Nup93, Osbp, Pbrm1, Pcgf6, Pdcd7, Pitrm1, Plac1, Pmm2,
Pnpla6, Pparg, Prdm1, Prl4a1, Prl8a2, Rad54l2, Recql4, Rptor, Rtel1, Rybp, Sall4, Senp2, Smchd1, Snx13, Socs3, Sox2, Spint1, Ssb, Syde1, Syna, Tead4, Tfap2c, Tfdp1, Thbd, Tlk2,
Trrap, Ttpa, Txnrd1, Vps4b, Vps53, Znhit1, Zpr1

Gene set: MP_ABNORMAL_MURAL_TROPHECTODERM_MORPHOLOGY
any structural anomaly of the trophectoderm portion distal to the ICM that overlays the blastocyst cavity and gives rise to polyploid trophoblast giant cells
Exact source: MP:0012057
